Cellular communication network factors
Homo sapiens, HGNC gene groups

References: PMID:26157362.

Identifier: HGNC group 1046

Members (6):
CCN1, CCN2, CCN3, CCN4, CCN5, CCN6
